Organism: Homo sapiens
Source: miEAA, NPInter mature

microRNAs (1):
- hsa-miR-106a-3p

microRNA set: LOC678655
